GO term: cysteine-type carboxypeptidase activity
Species: Sus scrofa
Database: Gene Ontology annotations
Description: Catalysis of the hydrolysis of a single C-terminal amino acid residue from a polypeptide chain by a mechanism in which the sulfhydryl group of a cysteine residue at the active center acts as a nucleophile.
Identifier: GO:0016807
Parent terms: is a carboxypeptidase activity; is a cysteine-type exopeptidase activity
Aspect: molecular function
Evidence codes: IBA biological aspect of ancestor; IEA electronic annotation

Genes annotated directly (3):
- CTSZ (cathepsin Z): enables, IEA
- MINDY1 (MINDY lysine 48 deubiquitinase 1): enables, IBA; IEA
- MINDY2 (MINDY lysine 48 deubiquitinase 2): enables, IBA; IEA
